# regulation of cell morphogenesis

Organism: Mus musculus
Source: Gene Ontology annotations
Aspect: biological process
Evidence codes: IEA electronic annotation; IGI genetic interaction; IMP mutant phenotype; ISO sequence orthology

Any process that modulates the frequency, rate or extent of cell morphogenesis. Cell morphogenesis is the developmental process in which the shape of a cell is generated and organized.

Genes annotated directly (7):
- Ago4 (argonaute RISC catalytic subunit 4): acts upstream of or within, IMP PMID:22863743
- Cntn2 (contactin 2): involved in, IMP (regulates cell morphogenesis) PMID:18650339
- Efna5 (ephrin A5): acts upstream of or within, ISO PMID:23242526
- Enam (enamelin): acts upstream of or within, IMP (regulates cell morphogenesis) PMID:24603688
- Ighm (immunoglobulin heavy constant mu): acts upstream of or within, IMP PMID:9707605
- Rac1 (Rac family small GTPase 1): acts upstream of or within, IGI with Rac3 PMID:23258346
- Rac3 (Rac family small GTPase 3): acts upstream of or within, IGI with Rac1 PMID:23258346

Genes annotated directly: involved in, ISO (17):
- Cldn4 (claudin 4)
- Zranb1 (zinc finger, RAN-binding domain containing 1)
- Zmym3 (zinc finger, MYM-type 3)
- Cldn13 (claudin 13)
- Capzb (capping actin protein of muscle Z-line subunit beta)
- Fitm2 (fat storage-inducing transmembrane protein 2)
- Zmym4 (zinc finger, MYM-type 4)
- Sh3d19 (SH3 domain protein D19)
- Bcl9l (B cell CLL/lymphoma 9-like)
- Phip (pleckstrin homology domain interacting protein)
- Arc (activity regulated cytoskeletal-associated protein)
- Camsap1 (calmodulin regulated spectrin-associated protein 1)
- Wtip (WT1 interacting protein)
- Larp4 (La ribonucleoprotein 4)
- Cfl1 (cofilin 1, non-muscle)
- Strip1 (striatin interacting protein 1)
- Pdzd8 (PDZ domain containing 8)

Genes annotated directly: involved in, IEA (4):
- Baiap2 (brain-specific angiogenesis inhibitor 1-associated protein 2)
- Csf1r (colony stimulating factor 1 receptor)
- Fmnl1 (formin-like 1)
- Fmnl3 (formin-like 3)

Genes annotated directly: involved in, IEA; ISO (4):
Fermt2, Sparc, Fmnl2, Cldn3

Further genes annotated to more specific terms (245):
Ache, Actr2, Actr3, Afdn, Akap5, Aldoa, Anapc2, Ankrd27, Anxa1, Anxa7, Arap1, Arap3, Arhgap15, Arhgap18, Arhgap35, Arhgdia, Arhgef18, Arpin, Atg16l1, Atg7, Bambi, Bcl11a, Bhlhb9, Brwd1, Brwd3,
Cacng7, Camk2b, Caprin1, Caprin2, Cask, Ccl11, Ccl2, Ccl24, Ccl3, Ccl7, Cd44, Cdc42ep1, Cdc42ep2, Cdc42ep3, Cdc42ep4, Cdc42ep5, Cdc42se1, Cdkl3, Cdkl5, Cfap410, Cfdp1, Coch, Coro1a, Coro1b, Coro1c,
Cpne5, Cpne6, Cpne9, Crk, Cttn, Cul7, Cux1, Cux2, Cxcr4, Dapk3, Dbn1, Dhx36, Diaph1, Dlg1, Dlg4, Dmtn, Dnm1l, Dnmbp, Dock4, Dvl1, Dvl2, Dvl3, Eef2k, Elmo2, Enpp2,
Epb41, Epb41l2, Epb41l3, Epha4, Ephb2, Eps8, Ermn, Ezr, F11r, F2, Fam171a1, Fbxo31, Fbxw8, Fes, Fgd1, Fgd4, Fgr, Fyn, Fzd4, Gas7, Gm14137, Gna12, Gna13, Grip1, Hck,
Hdac6, Hexb, Hpn, Icam1, Il1rapl1, Il6, Ilk, Itpka, Itsn2, Kalrn, Kank1, Kdr, Kif3a, Kit, Limd1, Lpar1, Lrp8, Macf1, Map3k13, Mapre3, Marcks, Mark2, Mecp2, Met, Mfn1,
Mfn2, Mfsd2a, Mkln1, Mov10, Mpl, Msn, Mul1, Myh10, Myh14, Myh9, Myl12b, Myo10, Myo5b, Myo9a, Nedd4l, Nf2, Nherf1, Ntng1, Ntng2, Numb, Numbl, Obsl1, Opa1, Ostn, P2ry1,
Pafah1b1, Pak3, Pakap, Palm, Palm3, Palmd, Parp6, Parva, Parvb, Parvg, Pdpn, Pias2, Picalm, Plaa, Plekho1, Plxnb1, Plxnb2, Plxnb3, Plxnc1, Plxnd1, Popdc1, Prag1, Prkdc, Prkn, Prpf40a,
Pten, Ptk2, Ptk2b, Ptn, Ptprd, Ptprf, Pxn, Rab21, Rac2, Rasal1, Rdx, Reg1, Reln, Rhobtb1, Rhobtb2, Rhog, Rhoj, Rhoq, Rhou, Rims1, Rims2, Rnf157, Rreb1, Rtn4, S100b,
Sema3e, Sema4a, Sema4d, Septin7, Sgk1, Sh3glb1, Sh3kbp1, Shroom3, Slc23a2, Slc30a1, Smurf1, Spag9, Sprr1b, Sprr2a1, Spry3, Spta1, Src, Srcin1, Ss18l1, Stau2, Strip2, Syne3, Syt1, Syt17, Syt2,
Syt3, Syt4, Taok2, Tbc1d24, Tbccd1, Tiam1, Tnik, Tpm1, Unc13a, Vamp7, Vegfa, Vil1, Wasf3, Wdpcp, Wls, Wnt5a, Xlr3b, Xlr4b, Ypel4, Zmpste24

Identifier: GO:0022604
Parent terms: is a regulation of anatomical structure morphogenesis
Regulates: regulates cell morphogenesis
Child terms with annotated genes: regulation of cell shape (130); positive regulation of cell morphogenesis (72); negative regulation of cell morphogenesis (1); regulation of unidimensional cell growth (1); regulation of neuron projection arborization (15); regulation of dendrite extension (36); regulation of platelet formation (3); regulation of lamellipodium morphogenesis (11)
